Organism: Rattus norvegicus
Source: Alliance of Genome Resources disease annotations
Evidence codes: IEA electronic annotation

Associated genes (2):
- Tns2 (tensin 2): implicated via orthology, IEA based on Tns2 (Mmu)
- Lamb2 (laminin subunit beta 2): implicated via orthology, IEA based on LAMB2 (Hsa), Lamb2 (Mmu)

Disease: Pierson syndrome
A syndrome characterized by nephrotic syndrome with diffuse mesangial sclerosis, proteinuria, microcoria, absence of the pupillary dilator muscle in the iris, ciliary muscle atrophy, and abnormal eye development with lens-shape, retinal and corneal anomalies that has material basis in homozygous or compound heterozygous mutation in the LAMB2 gene on chromosome 3p21.
Identifier: DOID:0060852
Synonyms: congenital nephrotic syndrome with ocular abnormalities and congenital myasthenic syndrome; microcoria and congenital nephrotic syndrome; microcoria-congenital nephrosis syndrome; microcoria-congenital nephrotic syndrome
Parent terms: is a autosomal recessive disease; is a nephrotic syndrome; is a pupil disease; is a Multiple Abnormalities; is a Eye Abnormalities
